# PMC3564263-msb201265-s8.xls-Down-regulated genes-Nitrogen Compound Metabolism

Organism: Homo sapiens
Source: Enrichr library Rummagene signatures
Set type: gene sets mined from supplementary tables of open-access papers
Resource: https://rummagene.com/

Labelled down (12):
ACAD9 ACADL ACADM ACADS AKT2 DLC1 ETFA GSR KLHDC10 KLHDC2 MTRR NAPG

Study: PMC3564263
